PMC6617737-13059 2019 1747 MOESM1 ESM.xlsx-Table S9 OLIG2 DEG-Gene OLIG2
Homo sapiens, Enrichr library Rummagene transcription factors

Study: PMC6617737
Set type: gene sets mined from supplementary tables of open-access papers
Resource: https://rummagene.com/

Genes (163):
ABCA2, ADAP1, ADARB2, ADCY6, AHNAK2, AHSA1, AKR1C1, AKR1C2, AKR1C3, AKR1C4, ALDH3A2, APOL6, ARL13B, ARRDC2, ATL2, ATP6V1A, B2M, BABAM2, BAG2, BCAS3, BSN, CABLES1, CAMK2B, CC2D1B, CCDC174,
CCNL2, CDC34, CELF2, CENPO, CEP120, CFAP251, CLPB, CNRIP1, COMMD2, COPS8, CRY2, CUEDC1, CUL1, CYP20A1, CZIB, DCUN1D2, DDRGK1, DHX30, DIP2C, DIPK2A, DIS3, DYSF, EPN2, FAM171A1, FBN1,
FBXO32, FMNL2, FXR1, GABRG2, GALC, GALNT1, GIGYF1, GPC2, GPHN, GPR135, GPR17, GPRC5B, GTPBP2, HDAC1, HDDC2, HEMK2, HEXIM1, HGSNAT, HMG20A, HNRNPF, HTRA1, IFT172, IKBKB, IRAK4, IRF2BP2,
ITGA9, KLHL24, LCA5, LMTK1, LRRC8C, LZTR1, MACIR, MAL, MAPK1, MAST4, MC1R, METTL22, MOB1A, MTDH, MTFR1L, NAA25, NCOA3, NEK5, NGLY1, NKAIN2, NPDC1, NSUN6, NUB1, NUDT9, PATZ1,
PKM, PLCG1, PLCH2, PMP2, POGK, PRMT3, PYCR2, QPRT, RASAL1, RBM4, RPL21, RPL23, RPS24, RPS25, RRP1B, RRP36, RSRC1, SLC7A6OS, SMARCAL1, SNRPA1, SNX14, SOAT1, SORCS2, SOX12, SPATS2,
SPCS1, SRFBP1, SRRM4, STRN4, SV2B, SYNJ2BP, TANC1, TDRD6, TMEM116, TMEM184B, TRAPPC11, TRAPPC12, TRIM3, TRPV5, TUB, TUBGCP2, UBE2K, UBE3D, UCK2, UNC80, VAMP4, WASHC4, WDR89, XPO5, XRCC5,
YJU2B, ZBTB18, ZBTB8B, ZFP82, ZNF276, ZNF317, ZNF551, ZNF641, ZNF644, ZNF800, ZNF880, ZNHIT1, ZRANB1
